Eunuchoid habitus
Homo sapiens, Human Phenotype Ontology gene annotations

A body habitus that is tall, slim and underweight, with long legs and long arms (i.e., arm span exceeds height by 5 cm or more).

Identifier: HP:0003782
Parent terms: is a Decreased body weight

Genes with this phenotype in their diseases (23):
- KISS1R (KISS1 receptor): Normosmic congenital hypogonadotropic hypogonadism (ORPHA:432, very frequent)
- PROK2 (prokineticin 2): Normosmic congenital hypogonadotropic hypogonadism (ORPHA:432, very frequent)
- GNRH1 (gonadotropin releasing hormone 1): Normosmic congenital hypogonadotropic hypogonadism (ORPHA:432, very frequent)
- KISS1 (KiSS-1 metastasis suppressor): Normosmic congenital hypogonadotropic hypogonadism (ORPHA:432, very frequent)
- GNRHR (gonadotropin releasing hormone receptor): Normosmic congenital hypogonadotropic hypogonadism (ORPHA:432, very frequent)
- WDR11 (WD repeat domain 11): Normosmic congenital hypogonadotropic hypogonadism (ORPHA:432, very frequent)
- CHD7 (chromodomain helicase DNA binding protein 7): Normosmic congenital hypogonadotropic hypogonadism (ORPHA:432, very frequent)
- SPRY4 (sprouty RTK signaling antagonist 4): Normosmic congenital hypogonadotropic hypogonadism (ORPHA:432, very frequent)
- PROKR2 (prokineticin receptor 2): Normosmic congenital hypogonadotropic hypogonadism (ORPHA:432, very frequent)
- FGF17 (fibroblast growth factor 17): Normosmic congenital hypogonadotropic hypogonadism (ORPHA:432, very frequent)
- NSMF (NMDA receptor synaptonuclear signaling and neuronal migration factor): Normosmic congenital hypogonadotropic hypogonadism (ORPHA:432, very frequent)
- NHLH2 (nescient helix-loop-helix 2): Normosmic congenital hypogonadotropic hypogonadism (ORPHA:432, very frequent)
- ANOS1 (anosmin 1): hypogonadotropic hypogonadism 1 with or without anosmia (OMIM:308700)
- TACR3 (tachykinin receptor 3): Normosmic congenital hypogonadotropic hypogonadism (ORPHA:432, very frequent)
- ESR2 (estrogen receptor 2): ovarian dysgenesis 8 (OMIM:618187, 1/1)
- TUBB4A (tubulin beta 4A class IVa): Primary dystonia, DYT4 type (ORPHA:98805, frequent)
- FGF8 (fibroblast growth factor 8): Normosmic congenital hypogonadotropic hypogonadism (ORPHA:432, very frequent)
- FGFR1 (fibroblast growth factor receptor 1): Normosmic congenital hypogonadotropic hypogonadism (ORPHA:432, very frequent)
- DUSP6 (dual specificity phosphatase 6): Normosmic congenital hypogonadotropic hypogonadism (ORPHA:432, very frequent)
- CYP19A1 (cytochrome P450 family 19 subfamily A member 1): Aromatase deficiency (ORPHA:91, very frequent)
- HS6ST1 (heparan sulfate 6-O-sulfotransferase 1): Normosmic congenital hypogonadotropic hypogonadism (ORPHA:432, very frequent)
- TAC3 (tachykinin precursor 3): Normosmic congenital hypogonadotropic hypogonadism (ORPHA:432, very frequent)
- EMX2 (empty spiracles homeobox 2): Normosmic congenital hypogonadotropic hypogonadism (ORPHA:432, very frequent)
